# CUGCCCU

Organism: Gallus gallus
Source: miEAA, miRBase Seed family mature

microRNAs (2):
gga-miR-1646, gga-miR-18a-3p
